U6 snRNA binding
Gallus gallus, Gene Ontology annotations

Binding to a U6 small nuclear RNA (U6 snRNA).

Identifier: GO:0017070
Parent terms: is a snRNA binding
Child terms with annotated genes: U6 snRNA 3'-end binding (1)
Aspect: molecular function
Evidence codes: IBA biological aspect of ancestor; IEA electronic annotation; ISS sequence or structural similarity

Genes annotated directly (3):
- LSM4 (LSM4 homolog, U6 small nuclear RNA and mRNA degradation associated): enables, IBA
- PRPF4 (pre-mRNA processing factor 4): enables, IBA
- RBM22 (RNA binding motif protein 22): enables, IBA; IEA; ISS

Genes annotated directly: enables, IEA (4):
LARP7, LOC112530002, PRPF8, SART3

Further genes annotated to more specific terms (1):
- METTL16 (methyltransferase like 16)
